Organism: Homo sapiens
Source: Harmonizome dataset HMDB Metabolites of Enzymes
Set type: metabolite
Association: protein-metabolite associations by manual literature curation
Measurement: association by literature curation

Genes (34):
APOA1 APOA4 APOA5 APOB APOC3 APOE CD36 CEL CES1 CETP CPT1A CPT1B CPT2 DGAT1 DGAT2 LIPA LIPC LIPE LIPF LIPG LPL MGLL MOGAT1 MOGAT2 MOGAT3
MTTP P4HB PLB1 PNLIP PNLIPRP1 PNLIPRP2 PNPLA3 PNPLA4 SLC27A1

Gene list: TG(18:1(9Z)/20:1(11Z)/20:4(8Z,11Z,14Z,17Z))
Link: http://www.hmdb.ca/metabolites/HMDB49936
